microRNA set: GO0016323 basolateral plasma membrane
Species: Homo sapiens
Database: miEAA, miRWalk GO mature

microRNAs (140):
hsa-miR-10a-5p, hsa-miR-378a-5p, hsa-miR-22-3p, hsa-let-7c-5p, hsa-miR-296-3p, hsa-miR-18a-3p, hsa-miR-134-5p, hsa-miR-149-5p, hsa-miR-505-3p, hsa-miR-148b-3p, hsa-miR-128-3p, hsa-miR-608, hsa-miR-183-5p, hsa-miR-146b-5p, hsa-miR-181a-5p, hsa-miR-93-5p, hsa-miR-1-3p, hsa-miR-199a-5p, hsa-miR-330-5p, hsa-miR-205-5p, hsa-miR-7-5p, hsa-miR-501-5p, hsa-miR-92b-3p, hsa-miR-15b-5p, hsa-miR-615-3p,
hsa-miR-101-3p, hsa-miR-542-5p, hsa-miR-103a-3p, hsa-miR-27a-3p, hsa-miR-212-3p, hsa-miR-122-5p, hsa-miR-1262, hsa-miR-155-5p, hsa-miR-197-3p, hsa-miR-216a-5p, hsa-miR-30b-5p, hsa-miR-34c-5p, hsa-miR-320a-3p, hsa-miR-23a-3p, hsa-miR-152-3p, hsa-miR-99b-3p, hsa-miR-548b-3p, hsa-miR-342-3p, hsa-miR-199b-5p, hsa-miR-1296-5p, hsa-miR-520e-3p, hsa-miR-421, hsa-miR-126-3p, hsa-miR-345-5p, hsa-miR-26a-5p,
hsa-miR-1226-3p, hsa-miR-181d-5p, hsa-miR-9-5p, hsa-miR-455-3p, hsa-miR-30c-5p, hsa-miR-215-5p, hsa-miR-193b-3p, hsa-miR-132-3p, hsa-miR-484, hsa-miR-146a-5p, hsa-miR-222-3p, hsa-miR-199a-3p, hsa-miR-375-3p, hsa-miR-16-5p, hsa-miR-302d-3p, hsa-miR-339-5p, hsa-miR-335-5p, hsa-let-7e-5p, hsa-miR-559, hsa-miR-30d-5p, hsa-miR-373-3p, hsa-miR-423-3p, hsa-miR-106b-5p, hsa-miR-24-3p, hsa-miR-15a-5p,
hsa-let-7a-5p, hsa-miR-204-5p, hsa-miR-744-5p, hsa-miR-221-3p, hsa-miR-186-5p, hsa-miR-708-5p, hsa-miR-196a-5p, hsa-miR-92a-3p, hsa-miR-19a-3p, hsa-miR-328-3p, hsa-miR-124-3p, hsa-miR-18a-5p, hsa-miR-520c-3p, hsa-mir-328, hsa-miR-330-3p, hsa-miR-1180-3p, hsa-miR-425-3p, hsa-miR-32-5p, hsa-miR-940, hsa-miR-133b, hsa-miR-509-3p, hsa-miR-378a-3p, hsa-miR-520b-3p, hsa-miR-125a-5p, hsa-miR-17-5p,
hsa-miR-30a-5p, hsa-miR-616-5p, hsa-miR-27b-3p, hsa-miR-99a-5p, hsa-miR-361-5p, hsa-miR-21-5p, hsa-mir-520c, hsa-miR-331-3p, hsa-miR-130b-5p, hsa-miR-30a-3p, hsa-miR-130b-3p, hsa-miR-192-5p, hsa-miR-23b-3p, hsa-miR-125b-5p, hsa-miR-133a-3p, hsa-miR-25-3p, hsa-miR-301b-3p, hsa-miR-320b, hsa-miR-340-5p, hsa-miR-31-5p, hsa-miR-26b-5p, hsa-miR-146b-3p, hsa-miR-548d-3p, hsa-miR-98-5p, hsa-miR-324-3p,
hsa-miR-652-3p, hsa-miR-3200-3p, hsa-miR-324-5p, hsa-miR-29c-3p, hsa-miR-19b-3p, hsa-miR-196b-5p, hsa-miR-326, hsa-miR-10b-5p, hsa-miR-34a-5p, hsa-miR-877-3p, hsa-miR-34b-5p, hsa-miR-372-3p, hsa-miR-433-3p, hsa-miR-93-3p, hsa-let-7b-5p
